Compound: sulconazole
Species: Homo sapiens
Database: DrugCentral

Targets (27):
- CYP1A2 (cytochrome P450 family 1 subfamily A member 2): pIC50 6.222; enzyme
- CYP3A4 (cytochrome P450 family 3 subfamily A member 4): pIC50 7.155; enzyme
- ALPL (alkaline phosphatase, biomineralization associated): pEC50 4.22; enzyme
- NR1H4 (nuclear receptor subfamily 1 group H member 4): pIC50 5.16; nuclear hormone receptor
- CHRM5 (cholinergic receptor muscarinic 5): pKi 5.727; gpcr
- ADRA2B (adrenoceptor alpha 2B): pKi 5.786; gpcr
- IDO1 (indoleamine 2,3-dioxygenase 1): pIC50 5.19; enzyme
- ADORA3 (adenosine A3 receptor): pKi 5.828; gpcr
- TACR2 (tachykinin receptor 2): pKi 5.782; gpcr
- MDH1 (malate dehydrogenase 1): pIC50 4.7; enzyme
- CHRM1 (cholinergic receptor muscarinic 1): pKi 6.053; gpcr
- CYP2C9 (cytochrome P450 family 2 subfamily C member 9): pIC50 6.699; enzyme
- HTR2B (5-hydroxytryptamine receptor 2B): pKi 5.716; gpcr
- FYN (FYN proto-oncogene, Src family tyrosine kinase): pIC50 5.431; kinase
- CYP2D6 (cytochrome P450 family 2 subfamily D member 6 (gene/pseudogene)): pIC50 6.097; enzyme
- ADRA2C (adrenoceptor alpha 2C): pKi 6.144; gpcr
- TBXAS1 (thromboxane A synthase 1): pIC50 6.738; enzyme
- SLC6A4 (solute carrier family 6 member 4): pKi 7.125; transporter
- CHRM4 (cholinergic receptor muscarinic 4): pKi 6.258; gpcr
- DRD3 (dopamine receptor D3): pKi 5.977; gpcr
- SLC6A2 (solute carrier family 6 member 2): pKi 5.697; transporter
- CHRM3 (cholinergic receptor muscarinic 3): pKi 6.142; gpcr
- CYP2C19 (cytochrome P450 family 2 subfamily C member 19): pIC50 7.796; enzyme
- HTR2C (5-hydroxytryptamine receptor 2C): pKi 5.836; gpcr
- ADRA2A (adrenoceptor alpha 2A): pKi 5.819; gpcr
- SLC6A3 (solute carrier family 6 member 3): pKi 5.863; transporter
- HTR2A (5-hydroxytryptamine receptor 2A): pKi 5.95; gpcr
